Organism: Homo sapiens
Source: miEAA, GO Annotations indirect mature

microRNAs (12):
- hsa-miR-1-3p
- hsa-miR-140-5p
- hsa-miR-155-5p
- hsa-miR-186-5p
- hsa-miR-218-5p
- hsa-miR-29b-2-5p
- hsa-miR-3925-3p
- hsa-miR-578
- hsa-miR-6843-3p
- hsa-miR-6848-3p
- hsa-miR-766-3p
- hsa-miR-877-3p

microRNA set: regulation of axon regeneration (GO:0048679)
